Organism: Canis lupus familiaris
Source: Gene Ontology annotations
Aspect: molecular function
Evidence codes: IBA biological aspect of ancestor; IEA electronic annotation

Genes annotated directly: enables, IEA (8):
- DHX36 (DEAH-box helicase 36)
- DKC1 (dyskerin pseudouridine synthase 1)
- EXOSC10 (exosome component 10)
- NAF1 (nuclear assembly factor 1 ribonucleoprotein)
- NHP2 (NHP2 ribonucleoprotein)
- SMG7 (SMG7 nonsense mediated mRNA decay factor)
- SNRPB (small nuclear ribonucleoprotein polypeptides B and B1)
- WRAP53 (WD repeat containing antisense to TP53)

Genes annotated directly: enables, IBA; IEA (5):
NOP10, SMG5, SMG6, TEP1, TERT

GO term: telomerase RNA binding
Binding to the telomerase RNA template.
Identifier: GO:0070034
Parent terms: is a RNA binding
